# Pre-haematopoietic Stem Cell Embryo Mouse

Organism: Mus musculus
Source: Enrichr library CellMarker 2024
Set type: marker genes of a cell type
Resource: http://bio-bigdata.hrbmu.edu.cn/CellMarker/

Genes (88):
Lratd2, Tmem176b, Slc18a2, Msi2, Lama5, Mfsd6, Wdfy1, Ikzf2, Vwf, Cyp27b1, Mpl, Calcrl, Mycn, Chad, Selp, Slc25a23, Itgb3, Gck, Tbkbp1, Nkx2-3, Fam120c, Lgals3bp, Fgfr3, Kcnn4, Pglyrp2,
Irf2, Setbp1, Trim47, Marveld1, Dnah11, Procr, Timp2, Pgap4, Stat4, Cyp26b1, Serpinf1, Eya2, Epas1, Trim6, Mctp1, Bmx, Tmem26, Mllt3, Pdlim1, Efcc1, Clu, Crebrf, Ctnnal1, NR1I4, Pdzk1ip1,
Slco3a1, Gcnt2, Tamalin, Spns2, Pdcd4, St3gal1, Ptgis, Vipr2, Nfix, Cd27, Camsap3, Dnmt3b, Fam181b, Art4, Ocln, Pik3c2b, Dglucy, Angpt1, Gabarapl1, Tal1, Adgrg1, Mamdc2, Hif3a, Neurl1b, Ank1,
Meis1, Nrgn, Anpep, Acot11, Slc22a4, Vipr1, Xk, Rps6ka5, Gfi1, Slc26a11, Rab38, Pde9a, Bcl11a
